GO term: phosphatidylserine biosynthetic process
Species: Canis lupus familiaris
Database: Gene Ontology annotations
Description: The chemical reactions and pathways resulting in the formation of phosphatidylserines, any of a class of glycerophospholipids in which the phosphatidyl group is esterified to the hydroxyl group of L-serine.
Identifier: GO:0006659
Synonyms: phosphatidylserine anabolism; phosphatidylserine biosynthesis; phosphatidylserine formation; phosphatidylserine synthesis
Parent terms: is a phosphatidylserine metabolic process; is a modified amino acid biosynthetic process; is a glycerophospholipid biosynthetic process
Aspect: biological process
Evidence codes: IEA electronic annotation

Genes annotated directly (2):
- PTDSS2 (phosphatidylserine synthase 2): involved in, IEA
- PTDSS1 (phosphatidylserine synthase 1): involved in, IEA
